Gene list: NAMALWA
Species: Homo sapiens
Database: Harmonizome dataset DepMap CRISPR Gene Dependency
Link: https://depmap.org/portal/cell_line/ACH-000944
Set type: cell line
Association: gene-cell line associations by sensitivity of cell line to gene knockdown
Measurement: relative cell proliferation

Genes (440):
LINS1, PRKAA1, RNASEH2B, KCNQ5, OXCT2, MTCH1, SLC7A11, CD79A, C1QTNF6, PCDHAC1, AAR2, LDLRAP1, SYK, WDR81, NT5C1A, CHST12, WIPF1, SERPINA5, FAM50B, RIMKLB, BTK, RXRB, CD79B, RASAL1, OR10G2,
SND1, GASK1A, PTN, CD19, H2AC1, FOXO1, RBPJ, NDRG2, MYPN, ADCY9, FCRL6, GUCA1B, CSTB, HDAC11, PAX5, BLNK, PGLYRP3, LIPT2, NUDT5, ZNF707, NDRG3, OR10G7, RNASE8, POU2AF1, KLC3,
COX16, GCLC, CD300C, ZNF580, IRF2BP1, EBF1, FEM1A, GSS, OR11H4, TMEM108, LRP8, RCCD1, SLC41A1, PGM5, MEF2B, CD81, DYNC1LI1, HNRNPH3, MED13, CXCL17, PASK, ZAP70, S1PR5, ADIPOR2, RTN4RL1,
CLDN9, ATP7A, NUDT1, COPS7B, STARD13, H2BC7, CLPSL1, GCLM, HCN2, CSRP2, ZNF138, API5, FLCN, UNC13D, CCDC40, BMP8A, METAP1D, ACSL4, ST6GALNAC6, USP14, OGFR, PRKAG1, DERL1, C14orf119, HTN1,
METTL23, B3GNT3, KRTAP6-2, ZNF556, BTD, CYS1, GPR78, UBE2K, GTF2I, WDR59, VAPA, CLN6, PCYT2, AGPAT1, FAM110C, BCL6, AKT1S1, DCUN1D2, TAF15, MNT, MRRF, PHRF1, SIPA1L3, SSH2, GUCA2A,
CCDC9, KDM5C, SNCB, LHX4, GCKR, PNPLA1, PRRT2, ZNF479, UBE2J2, ZNF141, TOMM6, G6PD, PCBD2, ARHGAP45, NCDN, IQGAP1, TBX6, TRPM5, SCAF4, ANKAR, TRAF3, TMED8, PPM1N, RASGRP3, DHX29,
PPCDC, UBE3D, ATG5, YJEFN3, ANKFN1, TCF7, GP1BB, KIRREL1, VENTX, UCN, ZBTB3, CFAP91, MAPT, CFAP45, RNF38, SREK1IP1, GPRASP1, SLX9, TSBP1, UCK2, GFM2, COX15, TTC7A, CDK2AP1, REXO2,
CLSTN2, ZP1, SLAMF7, SLC26A11, SLC9A4, MYB, KCNK4, MMP17, DNAJC3, SLC4A2, EIF4E2, BACH2, RUNX1, C20orf144, SREBF2, SLC6A8, TIPE2, SLC25A46, CORO2B, AK2, SH3GLB2, TC2N, ZNF225, SLC22A17, EFCAB14,
XRCC1, CAMKK2, IGSF8, PPCS, SREK1, OXSM, PGAM4, COL9A3, TAF11, CCL4, LYPLA1, TIGIT, CBLL1, FMO1, MBNL1, H4C5, RSAD2, EIF4H, DENND1A, MICOS13, S100A6, IFNLR1, MBOAT7, MRM3, RNASEH2A,
ADAM15, POU3F3, IHH, BCOR, MRGPRE, LIPE, PIK3AP1, RAD50, RNASEH2C, B3GNT4, EMC6, SMIM8, INAFM1, PNMA8B, WDR91, COMP, PROSER1, MRPL22, ASB18, TLCD2, BRMS1, CCND3, FLOT1, IKZF1, SLC20A1,
TSC1, MISP, FBXO11, ARMH1, GOT1, SLC22A16, ZNF688, AASDH, SIX3, SBK1, CYB561A3, SLC4A1AP, LRRC41, RASA4, EPHA10, CPQ, SLC25A29, FOXK1, CNTNAP1, KLF2, POLG2, MEA1, POLR3D, IRF4, TTYH3,
STX2, INO80E, CCIN, PRDX3, CEP43, ELF1, DUSP23, GDI2, TENT4B, ARMH3, MTERF3, MXRA7, C1QTNF12, RHOH, PMM2, DDX28, ITPK1, KSR2, PLEKHH3, COL17A1, ENPP7, SKIC2, ATP1B3, WBP1L, ITGAE,
NUP210L, RIIAD1, LCE3D, NMUR2, SDHAF2, CBLN3, AJUBA, SLC13A3, CBFB, HNRNPA3, DIPK2B, AKAP1, SPINK2, POLG, GALNT6, PGM3, ERCC6, MIXL1, GABRD, CDK3, NMNAT1, SH3GL1, DARS2, MRPL13, CALML4,
LIPT1, AP1G2, ACTR5, NGRN, ATP13A1, KNDC1, CBX3, RASGEF1A, EGR2, CDIN1, SHROOM3, NUP37, BCAT2, TRUB2, USH1G, OSGIN2, ACP1, PI4KB, CSK, TMEM121B, HHLA2, FRAT1, CMIP, EGFL8, TMEM54,
TFPT, CPLX3, ASTN1, CNOT8, PABIR3, RAB25, LPCAT3, CWF19L1, KGD4, MAP7D1, MEF2D, KIF22, TRIM16, FASTKD5, FNIP1, C2CD4A, RNF223, LTB4R, FTCD, CACNB3, ERCC1, COLGALT2, ARMH2, POTEM, HACL2,
MKRN3, SEMA4D, IL2RA, MROH6, ADPRHL1, SMIM24, HSPA6, JAML, ARHGAP27, TUFM, THOC6, ITGA7, CABIN1, CD1E, PRKRIP1, PDSS2, UROS, PPIP5K1, STK11, TRMT61A, SLX4, RPIA, ADAT2, TMEM64, FBXW2,
NTHL1, FSCN1, XPO4, NOTUM, WNT1, LCE3C, FAM91A1, GADD45GIP1, ZBED6, C16orf86, CTC1, RNASEH1, IFT56, CHRNB2, EIPR1, ZYG11B, SCO1, UGP2, LIG1, TMA7, GATC, PPIH, CLIP3, PRR23C, ARID1A,
TMC6, DHODH, SDR39U1, STRC, IGLON5, GALE, DDX1, CDS2, TRNAU1AP, CARS2, ACD, MTHFD1, ST6GALNAC4, MRPL51, TOMM70
